# oligodendrocyte development (GO:0014003)

Organism: Mus musculus
Source: miEAA, GO Annotations indirect mature

microRNAs (75):
- mmu-miR-466l-5p
- mmu-miR-17-5p
- mmu-miR-703
- mmu-miR-223-3p
- mmu-miR-7b-5p
- mmu-miR-34b-5p
- mmu-miR-410-3p
- mmu-miR-363-5p
- mmu-miR-181b-5p
- mmu-let-7b-5p
- mmu-miR-694
- mmu-miR-448-3p
- mmu-miR-466m-5p
- mmu-miR-15a-5p
- mmu-miR-126a-5p
- mmu-miR-149-5p
- mmu-miR-3089-5p
- mmu-miR-3076-5p
- mmu-miR-425-5p
- mmu-miR-3109-3p
- mmu-miR-3473a
- mmu-miR-124-3p
- mmu-miR-466d-5p
- mmu-miR-466f
- mmu-miR-804
- mmu-miR-143-3p
- mmu-miR-1195
- mmu-miR-185-5p
- mmu-miR-369-3p
- mmu-miR-5127
- mmu-miR-1843a-5p
- mmu-miR-466k
- mmu-miR-23a-3p
- mmu-miR-669f-3p
- mmu-miR-1955-3p
- mmu-miR-679-3p
- mmu-miR-882
- mmu-miR-1931
- mmu-miR-155-5p
- mmu-miR-24-3p
- mmu-miR-466j
- mmu-miR-1896
- mmu-miR-344d-3p
- mmu-miR-669m-5p
- mmu-miR-466l-3p
- mmu-miR-130b-3p
- mmu-miR-466n-5p
- mmu-miR-29b-2-5p
- mmu-miR-709
- mmu-miR-466i-5p
- mmu-miR-19b-3p
- mmu-miR-1199-5p
- mmu-miR-488-3p
- mmu-miR-153-3p
- mmu-miR-467f
- mmu-miR-181a-5p
- mmu-miR-466f-3p
- mmu-miR-693-3p
- mmu-miR-150-5p
- mmu-miR-669o-3p
- mmu-miR-669a-3p
- mmu-miR-362-5p
- mmu-miR-376c-3p
- mmu-miR-206-3p
- mmu-miR-23b-3p
- mmu-miR-210-3p
- mmu-miR-669a-3-3p
- mmu-miR-1912-3p
- mmu-miR-219a-5p
- mmu-miR-471-3p
- mmu-miR-340-5p
- mmu-miR-1943-5p
- mmu-miR-374b-5p
- mmu-miR-344e-3p
- mmu-miR-466h-5p
